azelaic acid
Homo sapiens, Harmonizome dataset CTD Gene-Chemical Interactions

An alpha,omega-dicarboxylic acid that is heptane substituted at positions 1 and 7 by carboxy groups. (Chemical Entities of Biological Interest Ontology, CHEBI_48131)

Link: http://ctdbase.org/detail.go?type=chem&acc=C010038
Set type: chemical
Association: gene-chemical associations by manual literature curation
Measurement: association by literature curation

Genes (11):
DCT, IGFBP3, MAPK1, MAPK3, MITF, PLAT, PLAU, PPARG, SERPINE1, TYR, TYRP1
